increased histone H3-K14 acetylation at protein coding gene during vegetative growth
Schizosaccharomyces pombe, PomBase single-locus phenotype annotations

A cellular process phenotype observed in the vegetative growth phase of the life cycle in which acetylation of lysine at position 14 of histone H3 in regions containing protein coding genes occurs to a greater extent than normal.

Identifier: FYPO:0005518
Parent terms: is a increased histone H3-K14 acetylation during vegetative growth

Genes whose perturbation gives this phenotype (6):
- alp13 (Clr6 histone deacetylase complex, chromodomain subunit Alp13/Eaf3): alp13delta (deletion, Chromatin immunoprecipitation experiment) PMID:22990236
- clr3 (class 2 histone deacetylase Clr3): clr3delta (deletion, Co-immunoprecipitation experiment) PMID:29618061
- cph1 (Clr6 histone deacetylase-associated PHD protein-1 Cph1): cph1delta (deletion, Chromatin immunoprecipitation experiment) PMID:32496538
- hrp3 (CHD family chromatin remodeller Hrp3): hrp3delta (deletion, Chromatin immunoprecipitation experiment) PMID:22990236; hrp3delta (deletion, Chromatin immunoprecipitation experiment) PMID:32496538
- nc-pho1 (ncRNA): nc-pho1(pro2delta-6--240) (partial_nucleotide_deletion, Not assayed or wild type, Co-immunoprecipitation experiment) PMID:29618061
- set2 (histone lysine H3-K36 methyltransferase Set2): set2delta (deletion, Chromatin immunoprecipitation experiment) PMID:22990236; set2delta (deletion, Chromatin immunoprecipitation experiment) PMID:32496538
